GO term: activation-induced cell death of T cells
Species: Gallus gallus
Database: Gene Ontology annotations
Description: A T cell apoptotic process that occurs towards the end of the expansion phase following the initial activation of mature T cells by antigen and is triggered by T cell receptor stimulation and signals transmitted via various surface-expressed members of the TNF receptor family such as Fas ligand, Fas, and TNF and the p55 and p75 TNF receptors.
Identifier: GO:0006924
Synonyms: activation-induced cell death of T lymphocytes; activation-induced cell death of T-cells; activation-induced cell death of T-lymphocytes
Parent terms: is a T cell apoptotic process; part of T cell homeostasis
Aspect: biological process
Evidence codes: IBA biological aspect of ancestor

Genes annotated directly (2):
- FAS (Fas cell surface death receptor): involved in, IBA
- SIVA1 (SIVA1 apoptosis inducing factor): involved in, IBA
